Organism: Homo sapiens
Source: Gene Ontology annotations
Aspect: molecular function
Evidence codes: IDA direct assay; IEA electronic annotation

Genes annotated directly (1):
- HPRT1: enables, IDA PMID:19527031; IDA PMID:4208686; IEA

GO term: guanine phosphoribosyltransferase activity
Catalysis of the reaction: GMP + diphosphate = guanine + 5-phospho-alpha-D-ribose 1-diphosphate.
Identifier: GO:0052657
Parent terms: is a purine phosphoribosyltransferase activity
